Gene list: CAMK1
Organism: Homo sapiens
Source: Harmonizome dataset KEA Substrates of Kinases
Set type: kinase
Association: substrate-kinase associations from low-throughput or high-throughput phosphoproteomics data
Measurement: association by data aggregation
calcium/calmodulin-dependent protein kinase I. Calcium/calmodulin-dependent protein kinase I is expressed in many tissues and is a component of a calmodulin-dependent protein kinase cascade. Calcium/calmodulin directly activates calcium/calmodulin-dependent protein kinase I by binding to the enzyme and indirectly promotes the phosphorylation and synergistic activation of the enzyme by calcium/calmodulin-dependent protein kinase I kinase. [provided by RefSeq, Jul 2008] (NCBI Entrez Gene Database, 8536)
Link: http://www.ncbi.nlm.nih.gov/gene/8536

Genes (23):
HDAC7, CREB1, KRT18, CAMK4, CAMK2A, HDAC5, NOS1, PPP2R5C, ATF1, PLN, HDAC9, EP300, CAMKK1, CAMKK2, EIF4G3, PPM1F, SYN1, CAMK1, HDAC4, MYL9, LIPE, RPS19, ACACA
